# ABC-type glutathione S-conjugate transporter activity

Organism: Macaca mulatta
Source: Gene Ontology annotations
Aspect: molecular function
Evidence codes: IEA electronic annotation

Catalysis of the reaction: an S-substituted glutathione(in) + ATP + H2O = an S-substituted glutathione(out) + ADP + phosphate + H+.

Genes annotated directly: enables, IEA (8):
- ABCC1 (ATP binding cassette subfamily C member 1)
- ABCC10 (ATP binding cassette subfamily C member 10)
- ABCC11 (ATP binding cassette subfamily C member 11)
- ABCC2 (ATP binding cassette subfamily C member 2)
- ABCC3 (ATP binding cassette subfamily C member 3)
- ABCC4 (ATP binding cassette subfamily C member 4)
- ABCC6 (ATP binding cassette subfamily C member 6)
- RALBP1 (ralA binding protein 1)

Identifier: GO:0015431
Synonyms: ATP-dependent glutathione S-conjugate export pump; GS-X pump; MRP1/GS-X pump
Parent terms: is a ABC-type transporter activity; is a sulfur compound transmembrane transporter activity
